Gene set: UBP15
Species: Saccharomyces cerevisiae
Database: YeastEnrichr library PPI Hubs BioGRID 2018
Set type: interaction partners of the named gene

Genes (89):
ACE2, AKL1, ALT2, ASK10, BCK1, BUB1, CBK1, CDC11, CDC55, CDH1, CLA4, CLB5, CSE4, CVM1, DED1, DHH1, DIG1, DIG2, DOA4, DRE2, ECM21, ECM30, EMW1, ENP2, ENT3,
ENT5, ESA1, EST1, FAR1, FPK1, FRT1, GDH2, HEK2, HMT1, HSP42, IDP1, IML1, ISW1, LOC576779, LSB3, LSM4, LST4, MLC1, MLF3, MNL1, MTR4, MYO2, NAB2, NOP56, PAD1,
PDS1, PEX1, PEX5, PEX6, PHO85, PMD1, PRP11, PRP40, PUF3, RGC1, ROD1, RPB3, SAC3, SBE22, SEC3, SKY1, SNU13, SPT21, SPT7, SPT8, SSB2, SSD1, SSM4, STE12, SWE1,
TEC1, TOS3, TPK1, TUB2, UBA52, UBC, UBI4, UBP14, UBP15, URA2, VAM6, YAK1, YBL044W, YJR098C
